# Dubin-Johnson syndrome

Organism: Danio rerio
Source: Alliance of Genome Resources disease annotations
Evidence codes: IEA electronic annotation

A bilirubin metabolic disorder that involves elevated levels of unconjugated bilirubin without elevation of liver alanine transaminase and aspartate transaminase enzymes as a result of the deficient ability of hepatocytes to secrete conjugated bilirubin into the bile.

Associated genes (3):
- abcc2 (ATP binding cassette subfamily C member 2): implicated via orthology, IEA based on ABCC2 (Hsa)
- abcc3 (ATP-binding cassette, sub-family C (CFTR/MRP), member 3): marker via orthology, IEA based on Abcc3 (Rno)
- slco1e1 (solute carrier organic anion transporter family, member 1E1): marker via orthology, IEA based on Slco1a1 (Rno)

Identifier: DOID:12308
Synonyms: ABCC2-RELATED CONDITION; ABCC2-RELATED DISORDERS; chronic idiopathic jaundice; chronic idiopathic jaundices; DJS; HBLRDJ
Parent terms: is a neonatal jaundice; is a Hereditary Hyperbilirubinemia
